Gene set: PMC9314400-41467 2022 31950 MOESM8 ESM.xlsx-APOC1 FB non-DM DEGs-Unnamed 0 DMPK
Species: Homo sapiens
Database: Enrichr library Rummagene kinases
Study: PMC9314400
Set type: gene sets mined from supplementary tables of open-access papers
Resource: https://rummagene.com/

Genes (690):
ABCA9, ABLIM1, ACKR3, ACTA2, ACTB, ACTG1, ACTG2, ADAMTS1, ADGRL3, ADH1A, ADH1B, ADH1C, ADM, AEBP1, AHNAK, AHNAK2, AIF1L, AKAP12, AKAP9, AKIRIN1, AMD1, ANGPT2, ANKRD35, AOC3, APLP2,
APOC1, APOD, APOE, AQP1, ARGLU1, ARHGAP20, ARHGAP28, ARHGDIB, ARID5B, ARPC1B, ASS1, ATF3, ATP1A2, ATP2B1, ATP6V0D1, B2M, B3GLCT, BAG2, BASP1, BAZ2B, BBLN, BBX, BCL6, BDKRB2, BEX3,
BEX4, BGN, BHLHE41, BLVRB, BMPER, BRI3, BTG1, BTG2, BTG3, BZW1, C1QTNF1, C1QTNF7, C3, CA3, CAB39L, CALD1, CAT, CAVIN1, CAVIN3, CBR1, CBR3, CCDC71L, CCDC80, CCL2, CCN1,
CCN2, CCN5, CCND2, CCNG2, CCNL1, CD248, CD276, CD34, CD74, CD79B, CD81, CD9, CDC42EP4, CDKN1A, CEBPB, CEBPD, CES1, CES1P1, CFD, CFH, CFL2, CHD1, CHMP1B, CHRDL1, CHST2,
CILP, CITED2, CLTA, CLU, CMKLR1, CMYA5, CNN1, CNN2, COL14A1, COL15A1, COL18A1, COL1A1, COL3A1, COL4A2, COL4A5, COL4A6, COL5A3, COL6A3, COLEC12, COMP, COPRS, CPE, CPVL, CRABP2, CREB5,
CRELD1, CRIP1, CRIP2, CRISPLD2, CRLF1, CSRNP1, CSRP1, CSRP2, CSTB, CTHRC1, CTSH, CTSK, CXCL12, CXCL14, CXXC5, CYBRD1, CYCS, CYGB, CYP1B1, DACH1, DCXR, DDR2, DDX17, DDX21, DDX3X,
DDX3Y, DDX5, DEFB1, DENND2B, DHRS3, DLX5, DNAJA1, DNAJB4, DPT, DST, DUSP1, DUSP6, DUSP8, DYNLL1, ECM1, EDIL3, EEA1, EEF1B2, EEF1D, EFEMP1, EFNB2, EGR1, EGR2, EGR3, EIF1,
EIF3G, EIF5, ELL2, EMP3, ENO1, ENPP1, ENPP5, EPS8, ERRFI1, ETS2, EZR, F10, F2R, FAM133A, FAM133B, FAM53C, FAP, FAS, FBLN2, FBLN5, FERMT2, FGF10, FGFR1, FGL2, FIBIN,
FILIP1L, FKBP5, FN1, FOS, FOSB, FOSL2, FST, FTH1, FTL, G0S2, G6PC3, GABARAPL1, GABARAPL3, GADD45A, GADD45B, GADD45G, GALNT15, GAS1, GAS6, GAS7, GATD3, GBP1, GBP2, GBP3, GFRA1,
GLIPR1, GLUL, GOLGB1, GPC4, GPNMB, GPX1, GPX4, GSN, GSTM1, GSTM3, GSTM5, GXYLT2, H3-3A, H3-5, HAS2, HBA1, HBA2, HBB, HBD, HCFC1R1, HES1, HEXIM1, HEY1, HIF1A, HMCN2,
HNRNPA0, HNRNPA2B1, HNRNPDL, HOOK1, HS3ST1, HSD11B1, HSD11B2, HSD17B4, HSPA1B, HSPB6, HSPG2, HTRA1, ID2, IER2, IER3, IER5L, IGF1, IGFBP2, IGFBP3, IGFBP5, IGFBP6, IGFBP7, IGSF21, IL17D, IMP3,
INAFM1, INTS6, IRF1, IRF2BP2, ITGA5, ITGB5, ITGBL1, ITPRIPL2, JMJD1C, JUNB, JUND, KANK2, KCTD12, KERA, KHDRBS3, KLF10, KLF2, KLF4, KLF5, KLF6, KLF7, KLF9, KLHL15, LAMA2, LAMB2,
LAMC1, LDLR, LEPR, LGALS3, LGI4, LHFPL6, LIFR, LIMA1, LMCD1, LMO2, LMOD1, LOX, LPAR1, LRP1, LRRC17, LRRC32, LRRFIP1, LRRN3, LSP1, LTBP1, LTBP2, LTBP4, MAFF, MAGED2, MAP1A,
MAP1LC3B, MAP1LC3B2, MAP9, MAPK10, MAPRE1, MARCKSL1, MAT2A, MCL1, MDK, MEIS2, MFAP4, MFAP5, MGLL, MGP, MGST1, MIDEAS, MIDN, MLF1, MME, MMP2, MPG, MRPS6, MSX1, MT-ATP6, MT-CO1,
MT-CO2, MT-CO3, MT-CYB, MT-ND1, MT-ND2, MT-ND3, MT-ND4, MT-ND4L, MT-ND5, MT1X, MT2A, MYADM, MYH11, MYLK, MYO5B, MYOC, N4BP2L2, NACA, NAMPT, NAV1, NAV3, NBN, NCOA7, NDRG2, NET1,
NEXN, NFIL3, NFIX, NFKBIA, NFKBIZ, NHSL2, NKTR, NME4, NNMT, NOP53, NOVA1, NPC2, NPNT, NR2F2, NR4A1, NR4A2, NR4A3, NRIP1, NUDT4, OLFML2A, OLFML2B, OMD, OSR1, OSR2, PALLD,
PAM, PARM1, PARVB, PCDH18, PCDH9, PCOLCE2, PDCD4, PDE4D, PDE8B, PDGFRA, PDGFRB, PDGFRL, PDK4, PDLIM2, PDLIM3, PDZRN4, PEMT, PER1, PER2, PERP, PFDN5, PGF, PGM2L1, PGM5, PGRMC1,
PHGDH, PHLDA1, PHLDA3, PI15, PI16, PID1, PIK3R1, PIM1, PKDCC, PKM, PLA2G2A, PLEC, PLN, PLP2, PLPP3, PLSCR4, PLXDC2, PMEPA1, PNISR, PNRC1, PPDPF, PPL, PPM1L, PPP1CB, PPP1R12B,
PPP1R14A, PPP1R15A, PPP1R15B, PRELP, PRKAR1A, PRRX1, PRRX2, PRXL2A, PTCHD1, PTGDS, PTGER3, PTGES, PTGIR, PTGS2, PTN, PTPRS, PXDC1, PYCARD, RAB11FIP2, RAB13, RAB34, RACK1, RANBP3L, RARRES1, RASD1,
RASSF9, RBBP6, RBM3, RBM39, RBMS3, RERGL, RFLNB, RGS5, RGS7BP, RHOB, RHOBTB3, RHOU, RND3, RNH1, ROBO3, RPL11, RPL13, RPL14, RPL15, RPL18, RPL18A, RPL19, RPL21, RPL22, RPL26,
RPL26L1, RPL27, RPL28, RPL3, RPL32, RPL34, RPL35A, RPL36, RPL36A, RPL36AL, RPL37, RPL7A, RPLP1, RPRM, RPS11, RPS12, RPS14, RPS15, RPS15A, RPS16, RPS18, RPS19, RPS2, RPS21, RPS23,
RPS24, RPS27, RPS27A, RPS27L, RPS28, RPS3A, RPS4X, RPS5, RPS6, RPS7, RPS9, RPSA, RPSA2, RSL1D1, RTN4, S100A10, S100A11, S100A13, S100A4, S100A6, SARAF, SASH1, SAT1, SAV1, SBDS,
SC5D, SCUBE2, SEC11A, SELENBP1, SELENOP, SERPINE1, SERPINE2, SERPINF1, SERTAD1, SFPQ, SFRP2, SFRP4, SH3BGRL3, SH3KBP1, SIM1, SIRAL2, SIX1, SLC19A2, SLC25A25, SLC38A2, SLC5A3, SLITRK4, SLPI, SMARCA1, SMOC1,
SMYD4, SNX9, SOCS3, SOD2, SOD3, SON, SORBS2, SORT1, SPARCL1, SPATS2L, SPOCK1, SPOCK3, SPON2, SPRY1, SPTBN1, SQSTM1, SRD5A2, SRF, SRSF7, SSR3, STAT3, STC1, STX12, SULF1, SVEP1,
SVIL, SYNE1, SYNPO2, SYT1, TAGLN, TCEAL1, TCEAL9, TFPI, TGM2, THBS1, THBS2, THY1, TIMP1, TIMP2, TIPARP, TLE4, TLE5, TMED5, TMEM100, TMEM140, TMEM176A, TMEM176B, TMEM37, TMSB10, TMSB4X,
TNFAIP6, TNFRSF12A, TNFSF10, TNXA, TNXB, TOMM7, TOP1, TOPORS, TPD52L1, TPM1, TPM2, TPM4, TPST1, TRA2B, TRAPPC2L, TRIB1, TRIM47, TRIM9, TSC22D2, TSC22D3, TSHZ2, TSPAN3, TSPAN4, TSPAN8, TSPO,
TSPYL2, TUBA1A, TUBA1B, TUBB, TUT4, TXN, TXNDC16, TXNIP, TYMP, UACA, UAP1, UBA52, UBALD2, UBC, UBE2B, UBE2D3, UBL3, UGCG, VAT1, VCAM1, VEGFA, VEGFB, VGLL4, VIT, VMP1,
VWF, WEE1, XAF1, XBP1, YBX1, ZBED3, ZBTB16, ZBTB21, ZFAND5, ZFP36, ZFP36L1, ZFP36L2, ZNF503, ZNF704, ZYX
